Organism: Canis lupus familiaris
Source: Gene Ontology annotations
Aspect: biological process
Evidence codes: IEA electronic annotation

Genes annotated directly: involved in, IEA (6):
ATR, BDKRB1, FBN1, KCNK4, SCEL, SOST

Further genes annotated to more specific terms (62):
ANKRD1, AQP1, ATOH7, BCL10, BNIP3, CASP2, CAV3, CHRNA10, CHRNA9, CNTNAP2, COL1A1, CRADD, CSRP3, FADD, HTT, IL1B, IRF1, KCNA1, KCNQ1, KIT, LHFPL5, LTBR, MAP3K1, MAP3K2, MYD88,
NEUROG1, NRXN2, OTOF, PECAM1, PIEZO1, PIEZO2, PKD1L3, PKD2, PKD2L1, PKD2L2, PKDREJ, PLEC, RYR2, SCN10A, SCN11A, SCN1A, SCN9A, SLC8A1, SLC9A1, SOX9, STRA6, TCAP, TIFAB, TLR3, TLR4,
TLR5, TLR8, TMC1, TMC2, TMEM150C, TMEM87A, TNFRSF8, TNFSF14, TRPA1, UCN, USP53, WHRN

GO term: response to mechanical stimulus
Any process that results in a change in state or activity of a cell or an organism (in terms of movement, secretion, enzyme production, gene expression, etc.) as a result of a mechanical stimulus.
Identifier: GO:0009612
Synonyms: mechanical stimulus response
Parent terms: is a response to external stimulus; is a response to abiotic stimulus
Child terms with annotated genes: mechanosensory behavior (6); response to auditory stimulus (13); response to muscle stretch (7); detection of mechanical stimulus (25); cellular response to mechanical stimulus (27); response to ultrasound (1)
